# huH-1

Organism: Homo sapiens
Source: Enrichr library DepMap CRISPR GeneDependency CellLines 2023
Set type: genes whose CRISPR knockout reduces the fitness of a cancer cell line
Resource: https://depmap.org/

Genes (460):
TRAPPC2L, CPAP, SSBP1, NDUFA13, NUP58, SUZ12, PRAMEF18, METTL17, WDR73, MRPL15, GART, CHKA, PPA2, ZC3H13, MIB1, ARMC5, VEZT, UBE2V1, USE1, FAF2, C18ORF21, COA6, NDUFS7, MRE11, REV3L,
RRAGC, DPY30, UTP14A, C9orf78, TWNK, EIF5AL1, RARS2, BAP1, ZNF468, SRRD, PNKP, SLC33A1, TEFM, ERAL1, OSBPL9, KCTD10, UNC50, SSR2, HSD17B10, PRCC, CCP110, POLR3D, PIGV, ATP5MG, UBE2S,
KDELR2, ZNF91, RBM15, ORC3, MRPL12, CTBP1, PIK3CA, GRSF1, KIAA1143, RIPK3, SLC31A1, CEP350, MTRF1L, KRTAP9-6, SMARCD1, MIX23, MRPS18C, KIF14, GADD45GIP1, TRMT6, SHLD2, VPS4A, RASA4, EPOP, POLR1G,
DLST, IGF1R, NDUFS1, TLN1, SVBP, TRUB2, ATP13A1, MED7, CASC3, CEP85, MRPL51, LCE3C, RCC1L, HNF1A, RBM33, PRORP, GFM1, ZNF143, COA5, LAMTOR1, GTF3C6, IFITM2, MRPS27, NDUFS2, SLC25A38,
AGAP9, MRPS17, MAEA, COG6, TMEM41B, TPRKB, DET1, CIT, CEP55, ODR4, MRPL9, HNRNPA3, POTEF, RAB7A, PDCD5, TRIP13, FAAH, FARS2, PALB2, MAP1LC3B, CDS2, CCDC144A, PTBP1, DDX28, HEMK2,
CRYGD, LTB4R2, STX4, MED19, COP1, COX11, FKBP1A, THAP5, CARS2, HAPLN2, TMEM245, SPAG5, MRPL24, UFM1, KDM8, SEC62, RGPD4, UBA5, NSMCE1, TAFAZZIN, RRAGA, IMMT, SRM, SNRPA, ATXN10,
AJM1, TUBE1, GANAB, HCCS, MRPS33, DHX30, CTDNEP1, PTK2, CEP135, CDK5RAP3, UQCR10, KRTCAP2, BCS1L, VPS29, ALG10B, TFAP4, VPS53, PTMS, COG4, CEP120, SQSTM1, RHPN1, NASP, KIFBP, PFAS,
PDCD6, AASDHPPT, ASH2L, AARS2, CARM1, IMPDH2, ALX3, MRPL46, XYLT2, EIF5B, AQP7, ATIC, SIGLEC11, NOA1, SMS, KMT2D, MRPS2, MARCHF5, ENTPD5, POLG2, UFC1, ARID1B, COX4I1, MT2A, ECSIT,
WDR48, TEDC1, BOD1L1, CNN2, CCDC12, EARS2, MYBL2, PDCD6IP, GET4, ZDHHC11, CEP97, RBM10, IRF2BP2, NSUN4, GSDMA, CYFIP1, AHCYL1, NSMCE2, GTPBP8, MRPS15, CA5A, CTNNB1, ATP5ME, OR6C6, C19orf25,
STARD7, SLC25A33, MTFMT, BAMBI, SNRNP48, MRPL44, UXS1, OR4N2, SPOP, YIPF3, ADAT3, STXBP3, COX10, TKT, TEDC2, MRPS26, SCYL1, MRPL19, RPIA, RPRD1B, MRPS31, UBE2H, KRTAP17-1, CNOT9, CFDP1,
ATP5PF, MTIF2, PDCL3, STEEP1, WDR26, NDUFAF3, MPRIP, CDIN1, MRM2, OR1E2, MRPS9, PIK3R4, DNLZ, KRTAP5-3, NXT1, EXTL3, NDUFV1, NME6, CACNB3, BMPR1A, HMGN1, OOEP, CAMLG, ABHD17A, LCE1B,
LARS2, NME2, PMM2, PRUNE1, DPH1, MRPL20, RTTN, MRPS6, MRPS7, CHD8, NDUFA6, HUS1, IST1, VPS16, UFL1, NDUFB4, STT3A, NARS2, FBXO11, TAPT1, EFR3A, INTS14, HIGD2A, DDX1, NCOR1,
MRPL14, FUBP1, PTP4A1, MRPL23, PXN, EXOC7, IGLON5, RAB6A, TRMT61A, NDUFA2, COA7, CNPY2, WARS2, HSD17B12, TSPYL5, SLC25A5, PTCD1, MSL1, PYURF, AIFM1, NDUFA9, PRKCSH, MRPS18B, TRIP6, VPS52,
TAF4, LEMD2, CCDC137, DMAC1, CYC1, ELK1, LMNA, TUBB4B, ITGAV, BRAP, MRPL16, FRAT2, COQ2, LRRC37A2, UBE2G2, TM9SF3, PRDM10, LENG8, RAB10, SFTA2, COX8A, NDUFA8, ZNF217, EGFR, CRK,
MRPL11, NUTM2A, TBL1XR1, HNRNPA1, RDM1, ISCA1, TRMT10C, MRPL58, RTRAF, MXRA7, PSMG1, COG2, MARCHF6, UBE2J2, INTS15, SOWAHC, UBAP2L, LGALS9, DPH6, SPTSSA, ENO1, GOLGA6B, UFSP2, RCOR1, MRPL22,
BTAF1, PIGC, COX6C, API5, QRSL1, MRPL47, BRI3, RNF168, SURF4, YME1L1, POTEH, MRPS28, MRPL3, MAPKAPK5, KRT33A, GET1, MOG, CDV3, HSP90AB1, MRPS25, THOC6, CAND1, GCSH, DDA1, COASY,
NFE2L2, SPATA31A7, TUFM, COG7, CWC25, MICOS10, TADA2A, MOGS, RPUSD4, SLC25A26, POLG, MBTPS2, HSPA13, CELF1, EHMT2, COX5B, PUM1, NDUFB8, FOXA2, OR4C46, ADSS2, PC, AMY2A, OST4, SLC35B2,
MRPL28, COXFA4, RER1, MAFG, SLC25A28, FASN, UQCR11, DNAJB11, NIPBL, MRPL50, COX15, MTHFD1, MRPL54, LLPH, SSBP3, GLMN, CAD, PNISR, AURKAIP1, TSEN34, TRIB1, UQCRB, KRTAP4-9, GOLGA8R, ASNS,
MCTS1, ITPA, CDK6, KATNB1, TUBD1, TACC3, BRAT1, FAM171A2, VPS54, ALDOC
